PODOFILOX
Homo sapiens, Probes & Drugs

Targets (27):
- ADRA1A (adrenoceptor alpha 1A): cellular pActivity 5.18
- CYP2C19 (cytochrome P450 family 2 subfamily C member 19): cellular pActivity 5.3
- CYP2C9 (cytochrome P450 family 2 subfamily C member 9): cellular pActivity 5.4
- CYP3A4 (cytochrome P450 family 3 subfamily A member 4): biochemical pActivity 5.7; cellular pActivity 6.22
- E2: biochemical pActivity 4.15
- HIF1A (hypoxia inducible factor 1 subunit alpha): biochemical pActivity 7.8
- LEF: biochemical pActivity 6.1
- LMNA (lamin A/C): biochemical pActivity 7.52
- NR0B1 (nuclear receptor subfamily 0 group B member 1): cellular pActivity 5.67
- NR3C1 (nuclear receptor subfamily 3 group C member 1): biochemical pActivity 7.85
- TOP2A (DNA topoisomerase II alpha): inhibitor
- TOP2B (DNA topoisomerase II beta): modulator
- TUBA1A (tubulin alpha 1a): biochemical pActivity 6.46
- TUBA1B (tubulin alpha 1b): biochemical pActivity 5.52; cellular pActivity 6.46
- TUBA1C (tubulin alpha 1c): biochemical pActivity 5.52; cellular pActivity 6.46
- TUBA3C (tubulin alpha 3c): biochemical pActivity 5.52; cellular pActivity 6.46
- TUBA3E (tubulin alpha 3e): biochemical pActivity 5.52; cellular pActivity 6.46
- TUBA4A (tubulin alpha 4a): biochemical pActivity 5.52; cellular pActivity 6.46
- TUBB (tubulin beta class I): inhibitor
- TUBB1 (tubulin beta 1 class VI): biochemical pActivity 5.52; cellular pActivity 6.46
- TUBB2A (tubulin beta 2A class IIa): biochemical pActivity 5.52; cellular pActivity 6.46
- TUBB2B (tubulin beta 2B class IIb): biochemical pActivity 6.08
- TUBB3 (tubulin beta 3 class III): biochemical pActivity 5.52; cellular pActivity 6.46
- TUBB4A (tubulin beta 4A class IVa): biochemical pActivity 5.52; cellular pActivity 6.46
- TUBB4B (tubulin beta 4B class IVb): biochemical pActivity 5.52; cellular pActivity 6.46
- TUBB6 (tubulin beta 6 class V): biochemical pActivity 5.52; cellular pActivity 6.46
- TUBB8 (tubulin beta 8 class VIII): biochemical pActivity 5.52; cellular pActivity 6.46
